Organism: Sus scrofa
Source: Gene Ontology annotations
Aspect: molecular function
Evidence codes: IEA electronic annotation

Genes annotated directly (3):
- HDAC3 (histone deacetylase 3): enables, IEA
- HDAC2 (histone deacetylase 2): enables, IEA
- HDAC1 (histone deacetylase 1): enables, IEA

GO term: protein decrotonylase activity
Catalysis of the reaction: H2O + N6-(2E)-butenoyl-L-lysyl-[protein] = (2E)-2-butenoate + L-lysyl-[protein].
Identifier: GO:0160008
Parent terms: is a hydrolase activity, acting on carbon-nitrogen (but not peptide) bonds, in linear amides
Child terms with annotated genes: histone decrotonylase activity (2)
